Organism: Bos taurus
Source: Gene Ontology annotations
Aspect: biological process
Evidence codes: IBA biological aspect of ancestor; IEA electronic annotation; ISS sequence or structural similarity

Genes annotated directly (7):
- UBXN6 (UBX domain protein 6): involved in, ISS
- UVRAG (UV radiation resistance associated): involved in, IBA
- BECN1 (beclin 1): involved in, ISS
- EI24 (EI24 autophagy associated transmembrane protein): involved in, IBA
- VCP (valosin containing protein): involved in, IEA; ISS
- YOD1 (YOD1 deubiquitinase): involved in, ISS
- VTI1B (vesicle transport through interaction with t-SNAREs 1B): involved in, IBA

Genes annotated directly: involved in, IEA (19):
STAM, HDAC10, TBC1D5, MAP1LC3A, ULK1, SNF8, VPS25, TECPR1, STAM2, ATG14, PIK3R4, UBQLN1, A0AAF6Z7L1, MAP1LC3C, RAB2A, TMEM74, VPS37B, NBR1, VPS37C

Further genes annotated to more specific terms (109):
LGALS8, TRAF6, CHMP1B, VPS33A, IFI47, RETREG2, ATG16L1, PIP4K2B, STX17, ATP6V0A1, CALCOCO2, RAB1A, RAB1B, RAB33A, A0A3Q1MMZ5, TIMM23, VPS41, ATP6V0A2, ATG9B, ATG13, RETREG3, VPS16, ATG101, RIMOC1, EIF2S1,
VAMP8, ATG12, CHMP3, TP53INP1, SNX30, NIPSNAP1, HDAC6, RAB19, BECN2, WDR45, A0AAA9SC54, YKT6, UFL1, SNAP29, NIPSNAP3A, RUFY4, ATG16L2, WDR81, GAA, DDRGK1, CHMP5, RAB23, ATG3, UBA5, IRGQ,
TRIM32, AP4M1, PJVK, ATG4A, PEX5, ELAPOR1, ATP6V0A4, CHMP4C, ARFIP2, RAB39A, STBD1, VMP1, ATG5, ACBD5, ULK3, CLEC16A, AFG2B, ATG9A, RB1CC1, GABARAPL1, UBQLN2, ATG7, CLN3, EPG5, PRKN,
ATP13A2, BNIP3, ATG2A, AMBRA1, STING1, RETREG1, GABARAPL2, RAB7A, CHMP6, PIP4K2A, SPART, SNX14, WIPI2, PDZD8, OGT, ATG4B, UBAC2, GABARAP, DNAJC16, PHB2, WDFY3, TP53INP2, NIPSNAP2, EMC6, RUBCNL,
WDR45B, UFC1, ATG4D, A0A3Q1MFG6, MAP1LC3B, CHMP4A, ARL8B, UFM1, PIK3C3

GO term: macroautophagy
The autophagic process that proceeds via the formation of an autophagosome.
Identifier: GO:0016236
Parent terms: is a autophagy
Child terms with annotated genes: mitophagy (34); pexophagy (6); ribophagy (1); aggrephagy (7); nucleophagy (14); reticulophagy (19); glycophagy (6); lipophagy (3); autophagosome-lysosome fusion (14); autophagosome-endosome fusion (1); autophagosome maturation (28); xenophagy (2); autophagosome organization (57)
